Relations of Homo sapiens LRRC4C in curated interaction databases, through Pathway Commons

LRRC4C interacts with AGTRAP (IntAct/BioGRID) [PMID 32296183]; BDKRB1 (IntAct/BioGRID) [PMID 28298427]; BMP10 (IntAct/BioGRID) [PMID 32296183]; BRI3BP (IntAct/BioGRID) [PMID 28514442, 33961781]; BRICD5 (IntAct/BioGRID) [PMID 32296183]; BTBD1 (IntAct/BioGRID) [PMID 28514442, 33961781]; CLDN19 (IntAct/BioGRID) [PMID 32296183]; CLEC1A (IntAct/BioGRID) [PMID 32296183]; CLEC4G (IntAct/BioGRID) [PMID 32296183]; CMTM5 (IntAct/BioGRID) [PMID 32296183]; CNPY3 (IntAct/BioGRID) [PMID 28514442, 33961781]; CREB3L4 (IntAct/BioGRID) [PMID 21988832]; DNAJB9 (IntAct/BioGRID) [PMID 28514442]; DOLK (IntAct/BioGRID) [PMID 28514442, 32296183, 33961781]; DRAM1 (IntAct/BioGRID) [PMID 32296183]; DVL2 (IntAct/BioGRID) [PMID 28514442, 33961781]; EMP3 (IntAct/BioGRID) [PMID 32296183]; ESR2 (BioGRID) [PMID 29509190]; FRAS1 (IntAct/BioGRID) [PMID 28514442]; FSTL1 (IntAct/BioGRID) [PMID 28514442]; GJB2 (IntAct/BioGRID) [PMID 32296183]; HLA-A (IntAct) [PMID 28514442]; ITIH2 (BioGRID) [PMID 33961781]; LEPROTL1 (IntAct/BioGRID) [PMID 32296183]; LHFPL5 (IntAct/BioGRID) [PMID 32296183].
LRRC4C interacts with LRIG3 (BioGRID) [PMID 33961781]; LRP5 (IntAct/BioGRID) [PMID 28514442, 33961781]; LRRC4 (IntAct/BioGRID) [PMID 28514442, 33961781]; LRRC4B (IntAct/BioGRID) [PMID 28514442, 33961781]; MIP (IntAct/BioGRID) [PMID 32296183]; MTMR1 (IntAct/BioGRID) [PMID 28514442, 33961781]; NCOA5 (IntAct/BioGRID) [PMID 28514442, 33961781]; NOB1 (IntAct/BioGRID) [PMID 28514442]; NOP9 (IntAct/BioGRID) [PMID 28514442, 33961781]; NTNG1 (IntAct/BioGRID/HPRD) [PMID 14595443, 21946559]; NTNG2 (IntAct) [PMID 21946559]; PGAP2 (IntAct/BioGRID) [PMID 32296183]; PKP2 (IntAct/BioGRID) [PMID 28514442]; PLP2 (IntAct/BioGRID) [PMID 32296183]; SBF1 (IntAct/BioGRID) [PMID 28514442, 33961781]; SERTM1 (IntAct/BioGRID) [PMID 32296183]; SLC39A11 (IntAct/BioGRID) [PMID 28514442, 33961781]; SMIM1 (IntAct/BioGRID) [PMID 32296183]; SNAP47 (IntAct/BioGRID) [PMID 32296183]; STEAP3 (BioGRID) [PMID 33961781]; STX5 (IntAct/BioGRID) [PMID 32296183]; SULF1 (IntAct/BioGRID) [PMID 28514442, 33961781]; SULF2 (IntAct/BioGRID) [PMID 28514442, 33961781]; TWSG1 (IntAct/BioGRID) [PMID 32296183]; UBE2S (IntAct/BioGRID) [PMID 28514442, 33961781].
LRRC4C interacts with VEZT (BioGRID) [PMID 32296183]; VLDLR (IntAct/BioGRID) [PMID 28514442, 33961781]; VSTM1 (IntAct/BioGRID) [PMID 32296183]; WHRN (HPRD) [PMID 15590698]; YIPF6 (IntAct/BioGRID) [PMID 32296183].